Organism: Danio rerio
Source: Alliance of Genome Resources curated wild-type expression
Aspect: zebrafish anatomy

Genes expressed here (257):
- foxg1a (forkhead box G1a): (Hatching:Long-pec, RNA in situ) PMID:38378191; (Pharyngula:Prim-5, RNA in situ) PMID:38378191
- gsx2: (Hatching:Long-pec, RNA in situ) PMID:36184733; (Larval:Day 4, RNA in situ) PMID:36184733; 3 more
- septin5a (septin 5a): (Adult, RNA in situ) PMID:28261064
- emx3: (Pharyngula:Prim-5, RNA in situ) PMID:19383152; (Pharyngula:Prim-5, RNA in situ) PMID:8592638; 9 more
- dre-mir-222 (microRNA 222): (Adult, RNA in situ) PMID:17711588; (Larval:Day 5, RNA in situ) PMID:17711588
- cadm2a: (Hatching:Long-pec, RNA in situ) PMID:18095341
- reln: (Larval:Day 5, RNA in situ) PMID:16506201; (Larval:Protruding-mouth, RNA in situ) PMID:22364494
- cart2: (Juvenile:Days 45-89, RNA in situ) PMID:29107546
- prox1a: (Adult, RT-PCR) PMID:32692463
- gfap: (Adult, immunohistochemistry) PMID:18300261
- id1: (Adult, RNA in situ) PMID:26107416
- sncb (synuclein, beta): (Adult, RNA in situ) PMID:22128150
- syn1: (Larval:Protruding-mouth, RNA in situ) PMID:25239370
- dbx1a: (Larval:Protruding-mouth, RNA in situ) PMID:21688347
- baz1b: (Adult, RT-PCR) PMID:32692463
- adipor1a: (Adult, RNA in situ) PMID:30843204
- gdnfa (glial cell derived neurotrophic factor a): (Adult, RNA in situ) PMID:18072082; (Adult, immunohistochemistry) PMID:18072082
- eomesa: (Pharyngula:Prim-5, RNA in situ) PMID:11118891; (Hatching:Long-pec, RNA in situ) PMID:11118891; 6 more
- cfdp1: (Larval:Protruding-mouth, RNA in situ) PMID:33987914
- tnksa: (Larval:Day 5, RNA in situ) PMID:26169937
- oprm1: (Larval:Day 5, immunohistochemistry) PMID:29301275
- gad1b: (Larval:Protruding-mouth, RNA in situ) PMID:18181142; (Hatching:Long-pec, RNA in situ) PMID:18181142
- fabp7a: (Larval:Day 5, immunohistochemistry) PMID:23863484; (Larval:Days 7-13, immunohistochemistry) PMID:23863484
- sp8b: (Pharyngula:Prim-25, RNA in situ) PMID:38850245
- lmo4la: (Adult, RT-PCR) PMID:32692463
- lrp8: (Larval:Protruding-mouth, RNA in situ) PMID:22364494; (Hatching:Long-pec, RNA in situ) PMID:22364494
- nipa1: (Adult, RT-PCR) PMID:32692463
- fgfr3: (Adult, RNA in situ) PMID:18666124; (Juvenile:Days 30-44, RNA in situ) PMID:29630949
- cadm3: (Hatching:Long-pec, RNA in situ) PMID:18095341
- gria2b: (Hatching:Long-pec, RNA in situ) PMID:18224707
- cadm4: (Hatching:Long-pec, RNA in situ) PMID:18095341
- prkcba: (Larval:Protruding-mouth, RNA in situ) PMID:29341136; (Larval:Day 5, RNA in situ) PMID:29341136
- creb1a: (Adult, immunohistochemistry) PMID:17531969
- oprd1a: (Larval:Day 5, immunohistochemistry) PMID:29301275
- six6a: (Adult, RNA in situ) PMID:25556858
- glra2: (Pharyngula:Prim-5, RNA in situ) PMID:26370147
- nfixb: (Adult, RNA in situ) PMID:25556858
- nr2f1a: (Adult, RNA in situ) PMID:25556858
- scrt2: (Pharyngula:Prim-5, RNA in situ) PMID:21448584
- cadm2b: (Hatching:Long-pec, RNA in situ) PMID:18095341
- syn3: (Pharyngula:Prim-15, RNA in situ) PMID:25239370; (Larval:Protruding-mouth, RNA in situ) PMID:25239370
- dyrk1ab: (Larval:Day 5, RNA in situ) PMID:34090874
- pax6a: (Pharyngula:Prim-5, RNA in situ) PMID:11566855; (Hatching:Long-pec, RNA in situ) PMID:25520628
- kiss1ra: (Adult, immunohistochemistry) PMID:31471710
- otx1: (Pharyngula:Prim-5, RNA in situ) PMID:8619954
- st8sia2: (Adult, RNA in situ) PMID:18095350
- tbr1b: (Hatching:Long-pec, RNA in situ) PMID:11118891; (Pharyngula:Prim-5, RNA in situ) PMID:25357195; 8 more
- kat5a: (Adult, RNA in situ) PMID:25556858
- gria3b: (Hatching:Long-pec, RNA in situ) PMID:18224707
- cyp17a1: (Adult, RNA in situ) PMID:29486070
- cnr1: (Pharyngula:Prim-5, RNA in situ) PMID:18378465
- emx1: (Pharyngula:Prim-5, RNA in situ) PMID:28448525; (Pharyngula:Prim-5, RNA in situ) PMID:19650145; 10 more
- ldlrb: (Adult, RNA in situ) PMID:39551948
- dab1b: (Larval:Protruding-mouth, RNA in situ) PMID:22364494
- nr2f2: (Adult, RNA in situ) PMID:25556858
- zic1: (Pharyngula:Prim-5, RNA in situ) PMID:11748837
- nxph1: (Larval:Protruding-mouth, RNA in situ) PMID:21688347
- neurog1: (Segmentation:14-19 somites, RNA in situ) PMID:22023386; (Pharyngula:Prim-5, RNA in situ) PMID:38378191; 3 more
- gria2a (glutamate ionotropic receptor AMPA type subunit 2a): (Larval:Protruding-mouth, RNA in situ) PMID:18224707; (Hatching:Long-pec, RNA in situ) PMID:18224707
- foxj1b: (Larval:Day 4, RNA in situ) PMID:34610312
- gper1: (Adult, RNA in situ) PMID:19228597
- fosb: (Hatching:Long-pec, RNA in situ) PMID:36077499
- hrh1: (Larval:Day 5, RNA in situ) PMID:37474883; (Larval:Day 5, RNA in situ) PMID:21885652; 3 more
- pafah1b1b: (Larval:Protruding-mouth, RNA in situ) PMID:19822223; (Larval:Day 5, RNA in situ) PMID:19822223
- arrb2b: (Adult, RT-PCR) PMID:32692463
- auts2b: (Juvenile:Days 30-44, RNA in situ) PMID:28626003
- grm8b: (Adult, RNA in situ) PMID:35769333; (Hatching:Long-pec, RNA in situ) PMID:35769333; 3 more
- hcn2b: (Adult, RNA in situ) PMID:40962048
- npy: (Larval:Day 5, RNA in situ) PMID:31178320
- rab11bb: (Hatching:Long-pec, RNA in situ) PMID:31884948
- hes4: (Adult, RNA in situ) PMID:21452233
- spred2b: (Adult, RNA in situ) PMID:27427471
- adcyap1b: (Adult, immunohistochemistry) PMID:29535004
- ldlra: (Adult, RNA in situ) PMID:39551948
- prkcbb: (Adult, RT-PCR) PMID:32692463; (Larval:Day 5, RNA in situ) PMID:29341136; 1 more
- kcnma1a: (Hatching:Long-pec, RNA in situ) PMID:33728688
- gap43 (growth associated protein 43): (Adult, RT-PCR) PMID:32692463
- trpc7b: (Pharyngula:Prim-5, RNA in situ) PMID:24038627
- onecut1: (Adult, RNA in situ) PMID:25556858
- septin5b: (Adult, RNA in situ) PMID:28261064
- dnm1a: (Larval:Day 5, RNA in situ) PMID:37031448; (Hatching:Long-pec, RNA in situ) PMID:37031448
- negr1: (Larval:Day 4, RNA in situ) PMID:38540422; (Larval:Day 5, RNA in situ) PMID:38540422
- nectin1b: (Larval:Day 5, RNA in situ) PMID:19097185
- baiap2a: (Adult, RT-PCR) PMID:32692463
- fgfr2: (Adult, RNA in situ) PMID:18666124
- dcc: (Pharyngula:Prim-5, RNA in situ) PMID:22956848; (Pharyngula:Prim-25, RNA in situ) PMID:22606267; 2 more
- mgll: (Pharyngula:Prim-5, RNA in situ) PMID:27623930; (Segmentation:26+ somites, RNA in situ) PMID:27623930
- flot1a: (Segmentation:20-25 somites, RNA in situ) PMID:15690489; (Segmentation:26+ somites, RNA in situ) PMID:15690489
- prr12a: (Adult, RNA in situ) PMID:38674426; (Hatching:Long-pec, RNA in situ) PMID:38674426
- gsx1: (Hatching:Long-pec, RNA in situ) PMID:36184733
- trpc4a: (Hatching:Long-pec, RNA in situ) PMID:24038627; (Larval:Protruding-mouth, RNA in situ) PMID:24038627
- grik1a: (Adult, RT-PCR) PMID:32692463
- rab11ba: (Hatching:Long-pec, RNA in situ) PMID:31884948
- prkcab: (Larval:Protruding-mouth, RNA in situ) PMID:29341136; (Larval:Day 5, RNA in situ) PMID:29341136
- adipor1b: (Adult, RNA in situ) PMID:30843204
- wnt8b: (Pharyngula:Prim-5, RNA in situ) PMID:17670791
- scrt1a: (Pharyngula:Prim-5, RNA in situ) PMID:21448584
- cadm1b: (Hatching:Long-pec, RNA in situ) PMID:18095341
- bcl11aa: (Juvenile:Days 45-89, RNA in situ) PMID:29107546
- her2: (Segmentation:5-9 somites, RNA in situ) PMID:25446033
- cyp21a2: (Adult, RNA in situ) PMID:29486070
- gabra3: (Hatching:Long-pec, RNA in situ) PMID:29702678
- htr3a: (Adult, RT-PCR) PMID:32692463
- grm2b: (Larval:Day 5, RNA in situ) PMID:23047810
- zbtb18: (Adult, RNA in situ) PMID:26107416; (Adult, RNA in situ) PMID:25556858
- fezf2 (FEZ family zinc finger 2): (Segmentation:20-25 somites, RNA in situ) PMID:17164418; (Segmentation:14-19 somites, RNA in situ) PMID:17164418; 1 more
- gnao1a: (Larval:Day 5, RNA in situ) PMID:22523578
- barhl2: (Pharyngula:Prim-5, RNA in situ) PMID:16448861; (Pharyngula:Prim-25, RNA in situ) PMID:16448861; 1 more
- cdh6: (Pharyngula:Prim-15, RNA in situ) PMID:16258934; (Segmentation:14-19 somites, RNA in situ) PMID:16258934; 1 more
- gabra1 (gamma-aminobutyric acid type A receptor subunit alpha1): (Hatching:Long-pec, RNA in situ) PMID:29702678
- cyfip1: (Adult, RT-PCR) PMID:32692463
- slc2a3b: (Adult, RNA in situ) PMID:31507372
- grm1a: (Adult, RNA in situ) PMID:23047810; (Larval:Day 5, RNA in situ) PMID:23047810
- etv1: (Pharyngula:Prim-5, RNA in situ) PMID:16516559; (Larval:Protruding-mouth, RNA in situ) PMID:21937870; 1 more
- tac3b: (Adult, RNA in situ) PMID:22430310
- rbfox1: (Adult, RNA in situ) PMID:38374212
- ppp3ccb: (Larval:Protruding-mouth, RNA in situ) PMID:20652955
- adipor2: (Adult, RNA in situ) PMID:30843204
- kiss2: (Adult, immunohistochemistry) PMID:21325050
- hes1: (Adult, RNA in situ) PMID:21452233
- septin3 (septin 3): (Adult, RNA in situ) PMID:28261064
- tnksb: (Larval:Day 5, RNA in situ) PMID:26169937
- pcna: (Larval:Days 7-13, immunohistochemistry) PMID:23863484; (Larval:Day 5, immunohistochemistry) PMID:23863484
- neurod6a: (Adult, RNA in situ) PMID:25556858
- scrt1b: (Pharyngula:Prim-5, RNA in situ) PMID:21448584
- robo1: (Adult, RT-PCR) PMID:32692463
- robo2 (roundabout, axon guidance receptor, homolog 2 (Drosophila)): (Pharyngula:Prim-5, RNA in situ) PMID:22956848; (Pharyngula:Prim-25, RNA in situ) PMID:22956848
- sox5: (Juvenile:Days 45-89, RNA in situ) PMID:29107546
- oprd1b: (Larval:Day 5, immunohistochemistry) PMID:29301275
- prkcg (protein kinase C, gamma): (Larval:Day 5, RNA in situ) PMID:29341136
- notch3: (Adult, RNA in situ) PMID:29695612; (Larval:Day 5, RNA in situ) PMID:23863484; 1 more
- akt1: (Hatching:Long-pec, RNA in situ) PMID:23342113
- dyrk1aa: (Larval:Day 5, RNA in situ) PMID:34090874
- cadm1a: (Hatching:Long-pec, RNA in situ) PMID:18095341
- manf: (Adult, immunohistochemistry) PMID:22898306
- wnt7aa: (Larval:Protruding-mouth, RNA in situ) PMID:26713625; (Hatching:Long-pec, RNA in situ) PMID:26713625
- grm5a: (Larval:Protruding-mouth, RNA in situ) PMID:23047810; (Adult, RNA in situ) PMID:23047810; 1 more
- auts2a: (Adult, RT-PCR) PMID:32692463; (Juvenile:Days 30-44, RNA in situ) PMID:28626003
- fgfr1a: (Adult, RNA in situ) PMID:18666124
- msi1b: (Adult, RNA in situ) PMID:23723983
- prr12b: (Adult, RNA in situ) PMID:38674426
- emx2 (empty spiracles homeobox 2): (Pharyngula:Prim-5, RNA in situ) PMID:8592638; (Pharyngula:Prim-5, RNA in situ) PMID:19650145; 1 more
- spon1b: (Adult, RNA in situ) PMID:22768035
- fgf22: (Pharyngula:Prim-5, RNA in situ) PMID:37783119; (Segmentation:20-25 somites, RNA in situ) PMID:37783119
- dre-mir-153a: (Larval:Day 5, RNA in situ) PMID:17711588
- zfhx3b (zinc finger homeobox 3b): (Pharyngula:Prim-25, RNA in situ) PMID:38850245; (Larval:Protruding-mouth, RNA in situ) PMID:29718741; 1 more
- neurod1: (Adult, RNA in situ) PMID:25556858; (Pharyngula:Prim-5, RNA in situ) PMID:38378191
- hey1: (Adult, RNA in situ) PMID:29695612
- gabra4: (Larval:Day 4, RNA in situ) PMID:29702678
- mchr1b: (Adult, RNA in situ) PMID:19827161
- grm7p: (Larval:Protruding-mouth, RNA in situ) PMID:23047810; (Larval:Day 5, RNA in situ) PMID:23047810
- her4.1: (Adult, RNA in situ) PMID:21452233; (Adult, RNA in situ) PMID:25319688
- gria4a: (Larval:Protruding-mouth, RNA in situ) PMID:18224707
- id4: (Adult, RNA in situ) PMID:26107416
- septin10 (septin 10): (Hatching:Long-pec, RNA in situ) PMID:39672481
- dmrta2 (DMRT like family A2): (Segmentation:20-25 somites, RNA in situ) PMID:22023386; (Segmentation:14-19 somites, RNA in situ) PMID:22023386
- htr4: (Adult, RT-PCR) PMID:32692463
- gfod1: (Adult, RNA in situ) PMID:32197942
- pitpnc1a: (Larval:Day 5, RNA in situ) PMID:30089250
- pafah1b1a: (Larval:Day 5, RNA in situ) PMID:19822223; (Larval:Protruding-mouth, RNA in situ) PMID:19822223
- trpc3: (Pharyngula:Prim-5, RNA in situ) PMID:24038627
- wnt7bb: (Hatching:Long-pec, RNA in situ) PMID:26713625
- ntrk2b: (Adult, RNA in situ) PMID:30765816
- nipa2: (Adult, RT-PCR) PMID:32692463
- ssrp1a: (Adult, RNA in situ) PMID:25556858
- hsd3b2: (Adult, RNA in situ) PMID:29486070
- myt1a: (Pharyngula:Prim-25, RNA in situ) PMID:38850245
- mef2cb: (Juvenile:Days 45-89, RNA in situ) PMID:29107546; (Larval:Protruding-mouth, RNA in situ) PMID:20652955
- syn2a: (Larval:Protruding-mouth, RNA in situ) PMID:25239370
- ucn1: (Adult, RNA in situ) PMID:17436299
- plxnb2b: (Larval:Day 4, RNA in situ) PMID:20737504; (Hatching:Long-pec, RNA in situ) PMID:20737504; 1 more
- foxj1a: (Larval:Days 14-20, RNA in situ) PMID:34610312
- dact1: (Adult, RT-PCR) PMID:32692463
- id3: (Adult, RNA in situ) PMID:26107416
- cyp11c1: (Adult, RNA in situ) PMID:29486070
- rab11a: (Hatching:Long-pec, RNA in situ) PMID:31884948
- dre-mir-221: (Adult, RNA in situ) PMID:17711588
- rxfp2l: (Larval:Protruding-mouth, RNA in situ) PMID:26173401
- fez1: (Adult, RT-PCR) PMID:32692463
- cyp17a2: (Adult, RNA in situ) PMID:29486070
- grm3: (Larval:Protruding-mouth, RNA in situ) PMID:23047810; (Larval:Day 5, RNA in situ) PMID:23047810
- fosab: (Adult, RNA in situ) PMID:28502661
- pcsk9: (Adult, RNA in situ) PMID:39551948
- dlx2a (distal-less homeobox 2a): (Hatching:Long-pec, RNA in situ) PMID:18181142; (Larval:Protruding-mouth, RNA in situ) PMID:18181142
- tubgcp5: (Adult, RT-PCR) PMID:32692463
- lrp2a: (Pharyngula:Prim-25, RNA in situ) PMID:21455927
- fdx1: (Adult, RNA in situ) PMID:29486070
- st8sia4: (Adult, RNA in situ) PMID:18095350
- cyp19a1b: (Adult, immunohistochemistry) PMID:15803511; (Adult, RNA in situ) PMID:15474538
- gria4b: (Larval:Protruding-mouth, RNA in situ) PMID:18224707
- foxp2: (Segmentation:20-25 somites, RNA in situ) PMID:16525940; (Hatching:Long-pec, RNA in situ) PMID:34650032; 1 more
- sox19b: (Pharyngula:Prim-25, RNA in situ) PMID:38850245
- gria1a: (Hatching:Long-pec, RNA in situ) PMID:18224707; (Larval:Protruding-mouth, RNA in situ) PMID:18224707
- mir92b: (Larval:Day 5, RNA in situ) PMID:17711588; (Adult, RNA in situ) PMID:17711588
- fdx1b: (Adult, RNA in situ) PMID:29486070
- ppp3cb: (Larval:Protruding-mouth, RNA in situ) PMID:20652955
- prom1a: (Adult, RNA in situ) PMID:23723983
- grm5b: (Larval:Protruding-mouth, RNA in situ) PMID:23047810; (Larval:Day 5, RNA in situ) PMID:23047810; 1 more
- wnt7ba: (Pharyngula:Prim-5, RNA in situ) PMID:21300182; (Larval:Protruding-mouth, RNA in situ) PMID:26713625; 3 more
- hrh3: (Larval:Days 7-13, RNA in situ) PMID:21885652; (Juvenile:Days 30-44, RNA in situ) PMID:29044927; 5 more
- bhlhe22: (Adult, RNA in situ) PMID:25556858; (Juvenile:Days 45-89, RNA in situ) PMID:29107546
- id2a: (Adult, RNA in situ) PMID:26107416; (Adult, RT-PCR) PMID:32692463; 1 more
- foxk2a: (Adult, RNA in situ) PMID:25556858
- fgf8a: (Pharyngula:Prim-15, RNA in situ) PMID:18280464; (Segmentation:20-25 somites, RNA in situ) PMID:18280464; 2 more
- nos1: (Adult, RNA in situ) PMID:28951000
- limk1a: (Adult, RT-PCR) PMID:32692463
- ndr2 (nodal-related 2): (Adult, RT-PCR) PMID:32692463
- her15.1: (Larval:Protruding-mouth, RNA in situ) PMID:21688347; (Adult, RNA in situ) PMID:25319688
- sox11b: (Pharyngula:Prim-5, RNA in situ) PMID:10741422
- elmo1: (Larval:Protruding-mouth, RNA in situ) PMID:20466982
- inaa (internexin neuronal intermediate filament protein, alpha a): (Adult, immunohistochemistry) PMID:30387501
- vldlr: (Hatching:Long-pec, RNA in situ) PMID:22364494; (Larval:Protruding-mouth, RNA in situ) PMID:22364494
- htr3b: (Adult, RT-PCR) PMID:32692463
- crhb (corticotropin releasing hormone b): (Adult, RNA in situ) PMID:17436299; (Hatching:Long-pec, RNA in situ) PMID:17912740
- tenm4: (Hatching:Long-pec, RNA in situ) PMID:30914911; (Larval:Day 4, RNA in situ) PMID:30914911; 1 more
- tcf4: (Pharyngula:Prim-5, RNA in situ) PMID:17478476; (Larval:Protruding-mouth, RNA in situ) PMID:17478476; 1 more
- fbrsl1: (Juvenile:Days 30-44, RNA in situ) PMID:28626003
- borcs8 (BLOC-1 related complex subunit 8): (Larval:Protruding-mouth, RNA in situ) PMID:20652955
- tatdn1: (Hatching:Long-pec, RNA in situ) PMID:23187801
- slc17a6a: (Pharyngula:Prim-5, RNA in situ) PMID:37783119; (Larval:Day 5, RNA in situ) PMID:29044927; 1 more
- setd5: (Adult, RNA in situ) PMID:36613611
- rxfp3.2b: (Larval:Day 4, RNA in situ) PMID:24147554
- nr2f5: (Hatching:Long-pec, RNA in situ) PMID:22836912
- foxp1a: (Adult, RNA in situ) PMID:25556858
- cyp11a1.1: (Adult, RNA in situ) PMID:29486070
- septin12: (Hatching:Long-pec, RNA in situ) PMID:39672481
- cyp11a1.2: (Adult, RNA in situ) PMID:29486070
- oprk1: (Adult, RNA in situ) PMID:16842913
- grm8a: (Adult, RNA in situ) PMID:35769333; (Larval:Protruding-mouth, RNA in situ) PMID:23047810
- gabra5: (Hatching:Long-pec, RNA in situ) PMID:29702678; (Larval:Day 4, RNA in situ) PMID:29702678
- fzd3b: (Pharyngula:Prim-15, RNA in situ) PMID:23349976; (Segmentation:14-19 somites, RNA in situ) PMID:23349976
- lhx1a: (Segmentation:20-25 somites, RNA in situ) PMID:9264264; (Pharyngula:Prim-5, RNA in situ) PMID:9264264; 1 more
- nr4a3: (Adult, RNA in situ) PMID:25556858
- dnmt3bb.1: (Larval:Protruding-mouth, RNA in situ) PMID:24509247; (Hatching:Long-pec, RNA in situ) PMID:24509247
- arxa: (Larval:Protruding-mouth, RNA in situ) PMID:26337422; (Hatching:Long-pec, RNA in situ) PMID:26337422
- adra2a: (Adult, immunohistochemistry) PMID:18300261
- mef2ca: (Larval:Protruding-mouth, RNA in situ) PMID:20652955
- slc2a3a: (Adult, RNA in situ) PMID:31507372
- pou3f3b: (Adult, RNA in situ) PMID:1417821; (Adult, RNA in situ) PMID:25556858
- gfod2: (Adult, RNA in situ) PMID:32197942
- tenm1: (Hatching:Long-pec, RNA in situ) PMID:30914911
- ppp3r1a: (Larval:Protruding-mouth, RNA in situ) PMID:20652955
- bdnf: (Adult, RNA in situ) PMID:30765816; (Larval:Days 7-13, RNA in situ) PMID:24588510; 5 more
- her4.2 (hairy-related 4, tandem duplicate 2): (Larval:Protruding-mouth, RNA in situ) PMID:21688347
- opcml: (Larval:Day 4, RNA in situ) PMID:38540422; (Larval:Day 5, RNA in situ) PMID:38540422
- col15a1b: (Larval:Protruding-mouth, RNA in situ) PMID:21044700
- kcnn1a: (Pharyngula:Prim-5, RNA in situ) PMID:33728688
- hsd3b1: (Adult, RNA in situ) PMID:29486070
- bpifcl: (Juvenile:Days 45-89, RNA in situ) PMID:28801581; (Adult, RNA in situ) PMID:28801581
- fstl5: (Adult, RNA in situ) PMID:16193321
- mir219.1: (Larval:Day 5, RNA in situ) PMID:17711588
- nr4a2b: (Larval:Protruding-mouth, RNA in situ) PMID:18822380
- mcm5: (Adult, immunohistochemistry) PMID:23863484
- necab1: (Hatching:Long-pec, RNA in situ) PMID:19035353; (Segmentation:26+ somites, RNA in situ) PMID:19035353; 2 more
- inab: (Adult, immunohistochemistry) PMID:30387501
- fzd9b: (Adult, RT-PCR) PMID:32692463
- tenm3: (Larval:Protruding-mouth, RNA in situ) PMID:30914911; (Hatching:Long-pec, RNA in situ) PMID:30914911; 1 more

Further genes annotated to more specific terms (33):
- alpl (alkaline phosphatase, biomineralization associated)
- angpt1 (angiopoietin 1)
- anos1a (anosmin 1a)
- anos1b (anosmin 1b)
- ar (androgen receptor)
- bhlhe40 (basic helix-loop-helix family, member e40)
- calb2b (calbindin 2b)
- dlx5a (distal-less homeobox 5a)
- gad2 (glutamate decarboxylase 2)
- gfra1a (gdnf family receptor alpha 1a)
- gfra1b (gdnf family receptor alpha 1b)
- ghsra (growth hormone secretagogue receptor a)
- ghsrb (growth hormone secretagogue receptor b)
- gmfb (glia maturation factor, beta)
- gnrh3 (gonadotropin-releasing hormone 3)
- hcrt (hypocretin neuropeptide precursor)
- id2b (inhibitor of DNA binding 2b)
- lrrtm4l1 (leucine rich repeat transmembrane neuronal 4 like 1)
- maoa (monoamine oxidase a)
- mchr1a (melanin-concentrating hormone receptor 1a)
- mpz (myelin protein zero)
- mtbl (metallothionein-B-like)
- nlgn2b (neuroligin 2b)
- nlgn3a (neuroligin 3a)
- pcdh17 (protocadherin 17)
- pcdh19 (protocadherin 19)
- pgr (progesterone receptor)
- pin1 (peptidylprolyl cis/trans isomerase, NIMA-interacting 1)
- septin8a (septin 8a)
- septin8b (septin 8b)
- slco1c1 (solute carrier organic anion transporter family, member 1C1)
- tafa2
- znf536 (zinc finger protein 536)

Structure: dorsal telencephalon
Brain structure which is the dorsal part of the telencephalon, most of which is developmentally everted such that the ependymal lining of the unpaired median ventricle becomes located at the apparent periphery of the telencephalon. From Neuroanatomy of the Zebrafish Brain.
Identifier: ZFA:0000505
Synonyms: area dorsalis telencephali; dorsal telencephalic area; pallium
Parent terms: is a anatomical entity; is a multi-tissue structure; part of telencephalon
Child terms with annotated genes: caudal zone of dorsal telencephalon (40); nucleus taeniae (1); medial zone of dorsal telencephalon (57); central zone of dorsal telencephalon (23); dorsal zone of dorsal telencephalon (16); lateral zone of dorsal telencephalon (46); sulcus ypsiloniformis (1)
